# TG(18:0/18:4(6Z,9Z,12Z,15Z)/20:5(5Z,8Z,11Z,14Z,17Z))

Organism: Homo sapiens
Source: Harmonizome dataset HMDB Metabolites of Enzymes
Set type: metabolite
Association: protein-metabolite associations by manual literature curation
Measurement: association by literature curation

Genes (34):
- APOB (apolipoprotein B)
- CEL (carboxyl ester lipase)
- APOA4 (apolipoprotein A4)
- LIPG (lipase G, endothelial type)
- LIPC (lipase C, hepatic type)
- MOGAT1 (monoacylglycerol O-acyltransferase 1)
- CD36 (CD36 molecule (CD36 blood group))
- LPL (lipoprotein lipase)
- DGAT1 (diacylglycerol O-acyltransferase 1)
- MGLL (monoglyceride lipase)
- CPT2 (carnitine palmitoyltransferase 2)
- PNPLA4 (patatin like domain 4, phospholipase and triacylglycerol lipase)
- MTTP (microsomal triglyceride transfer protein)
- MOGAT3 (monoacylglycerol O-acyltransferase 3)
- LIPE (lipase E, hormone sensitive type)
- SLC27A1 (solute carrier family 27 member 1)
- DGAT2 (diacylglycerol O-acyltransferase 2)
- P4HB (prolyl 4-hydroxylase subunit beta)
- APOA1 (apolipoprotein A1)
- CPT1B (carnitine palmitoyltransferase 1B)
- PLB1 (phospholipase B1)
- PNPLA3 (patatin like domain 3, 1-acylglycerol-3-phosphate O-acyltransferase)
- PNLIP (pancreatic lipase)
- CPT1A (carnitine palmitoyltransferase 1A)
- CES1 (carboxylesterase 1)
- CETP (cholesteryl ester transfer protein)
- PNLIPRP1 (pancreatic lipase related protein 1)
- APOC3 (apolipoprotein C3)
- PNLIPRP2 (pancreatic lipase related protein 2 (gene/pseudogene))
- MOGAT2 (monoacylglycerol O-acyltransferase 2)
- LIPA (lipase A, lysosomal acid type)
- APOE (apolipoprotein E)
- LIPF (lipase F, gastric type)
- APOA5 (apolipoprotein A5)

Link: http://www.hmdb.ca/metabolites/HMDB45339
